33258 Hoechst
Homo sapiens, DSigDB

Evidence: text mining of abstracts

Genes named with it (99):
- ABCA1 (ATP binding cassette subfamily A member 1): PMID 20033192, 22464569, 21073911, 20622336, 20665666, 22470391
- ABCG2 (ATP binding cassette subfamily G member 2 (JR blood group)): PMID 24497321, 23063223, 20728430, 22387537, 23146431, 24174130
- ALB (albumin): PMID 23244767, 22367720, 22932487, 22439874, 22559171
- ATN1 (atrophin 1): PMID 22026428, 21240514, 24002436, 23688996, 24418020
- ATP1B1 (ATPase Na+/K+ transporting subunit beta 1): PMID 23041231, 23564544, 22950454, 24376706, 24009622, 20223819
- ATP8A2 (ATPase phospholipid transporting 8A2): PMID 23146431, 20004177, 23041231, 23268645, 23526545, 23751940
- AURKB (aurora kinase B): PMID 23357312, 21370247, 22391574, 20923925, 19787459, 22300544
- BAX (BCL2 associated X, apoptosis regulator): PMID 21901545, 22822672, 19819432, 23321539, 21281523, 24899816
- BCL2 (BCL2 apoptosis regulator): PMID 22392483, 21847580, 24321072, 24463115, 24941762, 20033192
- BCL2L1 (BCL2 like 1): PMID 24463115, 22799376, 21429547, 22212432, 22487517, 23954445
- CASP3 (caspase 3): PMID 21998702, 20403385, 23182091, 21752645, 21789855, 21392112
- CASP8 (caspase 8): PMID 21251389, 20938797, 21336971, 21231956, 22661476, 21892202
- CASP9 (caspase 9): PMID 23181283, 22957888, 20938797, 21959229, 21336971, 24139500
- CBX8 (chromobox 8): PMID 20133123, 20458753, 22447826, 23875252, 22143535, 24392814
- CCNB1 (cyclin B1): PMID 24939294, 20037601, 22173496, 22619528, 24829906, 24173574
- CD34 (CD34 molecule): PMID 21752097, 20020527, 22720671, 21364958, 21813305, 22284662
- CD44 (CD44 molecule (IN blood group)): PMID 21426756, 22576908, 21651381, 22878917, 23152931, 23987071
- CDH2 (cadherin 2): PMID 23292232, 23292232, 23292232, 23395573, 23688996
- CDK1 (cyclin dependent kinase 1): PMID 24939294, 22173496, 22450683, 24829906, 24173574, 22471502
- CDK4 (cyclin dependent kinase 4): PMID 19819432, 21830157, 21656837, 22366652, 24241349
- CDT1 (chromatin licensing and DNA replication factor 1): PMID 22407964, 24219411, 24219411, 23150210, 23268645, 20573570
- CEBPZ (CCAAT enhancer binding protein zeta): PMID 21479580, 21336971, 23673810, 24804377, 22246806
- CFB (complement factor B): PMID 24305221, 21554770, 24305355, 24305210, 22536641
- CHEK2 (checkpoint kinase 2): PMID 21263216, 20424615, 22450683, 22694166, 24046522
- CYCS (cytochrome c, somatic): PMID 21998702, 23818367, 21340437, 22262940, 21699544, 20686218
- DDR2 (discoidin domain receptor tyrosine kinase 2): PMID 20016251, 22510099, 19589519, 22469131, 23054633, 24519463
- DECR1 (2,4-dienoyl-CoA reductase 1): PMID 22713363, 23210435, 22261918, 21798276, 21423291, 22933385
- DNTT (DNA nucleotidylexotransferase): PMID 24305344, 22321574, 21501031, 20361499, 24305341, 21499890
- EGF (epidermal growth factor): PMID 22470391, 23543151, 23562833, 22499242, 19996555, 23811258
- EGFR (epidermal growth factor receptor): PMID 23601898, 23009336, 24965400, 20975373, 20975373, 23818365
- ELF3 (E74 like ETS transcription factor 3): PMID 20471467, 22957888, 19924574, 22967465, 21327520, 21425580
- EPHB2 (EPH receptor B2): PMID 22470391, 23543151, 24567111, 19649722, 21263216, 22990021
- EREG (epiregulin): PMID 21801373, 21801373, 20854901, 21645039, 24496749
- GFAP (glial fibrillary acidic protein): PMID 21426645, 20920307, 22905625, 23230674, 22826952, 21311297
- GINS1 (GINS complex subunit 1): PMID 21524356, 22034848, 24370034, 22366652, 21569430
- GPX1 (glutathione peroxidase 1): PMID 21953375, 23396376, 21455326, 20734129, 23811107, 24390545
- H2AX (H2A.X variant histone): PMID 23041231, 21501031, 21263216, 24244811, 21531282
- HBA1 (hemoglobin subunit alpha 1): PMID 20680812, 19539913, 23651491, 21305600, 22695745, 21321262
- HEBP1 (heme binding protein 1): PMID 20118824, 20118824, 20362658, 22163265, 24187829
- HMOX1 (heme oxygenase 1): PMID 21327520, 20362658, 20362658, 22163265, 21953375, 22933385
- HPD (4-hydroxyphenylpyruvate dioxygenase): PMID 24444493, 22155318, 22093740, 22034848, 22651685, 20412511
- HSD17B1 (hydroxysteroid 17-beta dehydrogenase 1): PMID 21752097, 22177045, 21651381, 22720671, 24750491, 24738456
- HSPA4 (heat shock protein family A (Hsp70) member 4): PMID 22443056, 21833612, 22163265, 21281523, 24296267
- HSPB2 (heat shock protein family B (small) member 2): PMID 24444493, 24444493, 22847231, 23019887, 20139905, 20139905
- IDE (insulin degrading enzyme): PMID 23990403, 24604347, 23082054, 24607510, 21321360
- IGFBP1 (insulin like growth factor binding protein 1): PMID 20684279, 20684279, 21493018, 21822733, 21822733, 23974362
- IL3 (interleukin 3): PMID 20040597, 20412511, 22296367, 24877754, 24877754
- IL6 (interleukin 6): PMID 22097316, 24122998, 24122998, 24690089, 24995310, 21029676
- INS (insulin): PMID 22464569, 20414047, 23152835, 22642398, 22224256, 21493018
- IRF6 (interferon regulatory factor 6): PMID 24122998, 24305787, 24804377, 24885625, 22019572
- ITGB1 (integrin subunit beta 1): PMID 24807392, 20572922, 20230218, 20708517, 21455326
- JAG1 (jagged canonical Notch ligand 1): PMID 21710752, 21435459, 21092463, 20037601, 21565144, 23805830
- LDHA (lactate dehydrogenase A): PMID 22967441, 20399653, 21479951, 20545489, 24069868, 22829481
- MAP1LC3A (microtubule associated protein 1 light chain 3 alpha): PMID 22375792, 22278384, 23967233, 21274377, 24321299, 23603977
- MAPK3 (mitogen-activated protein kinase 3): PMID 21340437, 20665666, 24806432, 22957439, 19649722, 21645039
- MCL1 (MCL1 apoptosis regulator, BCL2 family member): PMID 24321072, 23934090, 23954445, 22146623, 22714916
- MMP9 (matrix metallopeptidase 9): PMID 23140017, 22948234, 24919811, 23538603, 24963441, 24641359
- MYC (MYC proto-oncogene, bHLH transcription factor): PMID 24252993, 23424873, 22212432, 22505225, 22714916, 24040121
- NANOGP8 (Nanog homeobox retrogene P8): PMID 22677041, 21055741, 22878917, 24894821, 20354527, 22964907
- NFKB1 (nuclear factor kappa B subunit 1): PMID 21090107, 22803372, 19891978, 20651843, 24386823, 22338177
- NFKB2 (nuclear factor kappa B subunit 2): PMID 23016489, 20635689, 24386823, 22338177, 22471502
- NLRP1 (NLR family pyrin domain containing 1): PMID 21892202, 23967233, 24976852, 24752286, 24690313, 23840441
- NSG1 (neuronal vesicle trafficking associated 1): PMID 21710752, 22454691, 22588438, 23417151, 22242449, 24807392
- OPTN (optineurin): PMID 22034848, 20005456, 23603977, 24141243, 20623213, 22855139
- PARP2 (poly(ADP-ribose) polymerase 2): PMID 21789855, 22965279, 23181283, 23802572, 22967465, 20655907
- PCNA (proliferating cell nuclear antigen): PMID 23395573, 23284640, 20005456, 22862168, 19819432, 20844880
- PGP (phosphoglycolate phosphatase): PMID 22151756, 23344049, 21518490, 20558094, 21699544, 22930131
- PLAU (plasminogen activator, urokinase): PMID 23292232, 20444431, 21311297, 22246806, 23770283
- POLD4 (DNA polymerase delta 4, accessory subunit): PMID 21073911, 22260024, 20665666, 23724684, 23561088, 22736073
- POTEF (POTE ankyrin domain family member F): PMID 24289616, 23687158, 24752286, 24917146, 21455326, 21055467
- PPARG (peroxisome proliferator activated receptor gamma): PMID 21139581, 24132472, 22821369, 20073471, 20073471, 22991494
- PRDX2 (peroxiredoxin 2): PMID 22183644, 22407964, 24212798, 20591176, 23150210, 23268645
- PTPRC (protein tyrosine phosphatase receptor type C): PMID 22355635, 22499242, 24022013, 20230218, 20708517
- RHO (rhodopsin): PMID 20920307, 21671186, 21270970, 24223708, 22949040, 24416064
- RNASEH2A (ribonuclease H2 subunit A): PMID 23016489, 22511400, 24567111, 23708648, 23321539, 23706674
- ROS1 (ROS proto-oncogene 1, receptor tyrosine kinase): PMID 22125675, 22876687, 24090714, 24305341, 22454691, 23561088
- SCARNA5 (small Cajal body-specific RNA 5): PMID 21186067, 22552443, 24169356, 24041957, 20467330, 21122152
- SCN5A (sodium voltage-gated channel alpha subunit 5): PMID 21396687, 20823113, 24305341, 22536641, 24305252, 24305328
- SIRT1 (sirtuin 1): PMID 21090107, 23291065, 22137261, 22447225, 22357324
- SLC22A3 (solute carrier family 22 member 3): PMID 21740477, 22732500, 20171362, 24750491, 23009336, 22553703
- SLC25A20 (solute carrier family 25 member 20): PMID 22784634, 21414304, 20506831, 22998824, 23847955, 22536641
- SLC7A1 (solute carrier family 7 member 1): PMID 23453253, 22998824, 21892202, 21384159, 24995310, 24113074
- SOX2 (SRY-box transcription factor 2): PMID 24174130, 21468047, 22732500, 24750491, 23009336, 21931300
- STAT3 (signal transducer and activator of transcription 3): PMID 24358789, 22212432, 20717763, 21953375, 22296367, 22714916
- STXBP1 (syntaxin binding protein 1): PMID 21426645, 22905625, 22905625, 22093690, 20802407, 21274377
- TACR2 (tachykinin receptor 2): PMID 22428030, 23601898, 24750491, 21435459, 23587111, 23462194
- TAOK1 (TAO kinase 1): PMID 24708215, 24514918, 22426504, 22803372, 19891978, 21029676
- TCOF1 (treacle ribosome biogenesis factor 1): PMID 22737240, 24566804, 19908230, 22532022, 24798373, 22964907
- THY1 (Thy-1 cell surface antigen): PMID 21651381, 21813305, 20230218, 20708517, 21176238
- TIMM8A (translocase of inner mitochondrial membrane 8A): PMID 21092463, 24418020, 24967427, 22196860, 24919811, 24627125
- TNF (tumor necrosis factor): PMID 20453909, 20453909, 22320973, 21601631, 20923925, 20599703
- TNFRSF10B (TNF receptor superfamily member 10b): PMID 20644910, 21348302, 21348302, 20420897, 24899816, 20623264
- TP53 (tumor protein p53): PMID 21356337, 20729005, 21701130, 21710752, 24169356, 23575399
- TRAPPC9 (trafficking protein particle complex subunit 9): PMID 23230674, 20082761, 24812878, 23505419, 23211059, 21375018
- TSC1 (TSC complex subunit 1): PMID 21240514, 23808164, 20879984, 23467929, 20599703, 24919811
- TUBE1 (tubulin epsilon 1): PMID 22184025, 22225695, 22225695, 24736114, 22967465, 20572922
- VEGFA (vascular endothelial growth factor A): PMID 23651491, 20957081, 23754176, 23217879, 22150679, 20832580
- VIM (vimentin): PMID 22097316, 24273285, 20008133, 23688996, 23019887, 22024737
- XIAP (X-linked inhibitor of apoptosis): PMID 19649722, 22320973, 24330851, 24490857, 21565459, 22338177
